Gonadal Dysgenesis, 45,X
Homo sapiens, Enrichr library DisGeNET

Set type: genes associated with a disease
Resource: https://www.disgenet.org

Genes (16):
NOS2 SOD2 DCAF7 HTC2 RPS4X BCL2L11 CAT GAPDH SOD1 SRY RPS2 SHOX SMC3 AR DMD GH1
